MP_DOUBLE_OUTLET_RIGHT_VENTRICLE
Mus musculus, MSigDB 2026.2.Mm, Mammalian Phenotype Ontology

both the aorta and the pulmonary trunk originate, either in whole or in part, from the right ventricle; often found in conjunction with a ventricular septal defect

Exact source: MP:0000284

Members (149):
Tll1, Sinhcaf, Smarca4, Adamts3, Pcsk6, Sox11, Prickle1, Npat, Smad6, Rere, Foxh1, Sema3c, Psme4, Cfc1, Ets1, Ermp1, Slit2, Evl, Nprl3, Cert1, Bicra, Pax3, Ssr2, Zfpm2, Carm1,
Rxra, Dnah11, Rpl5, Tulp4, Zic2, Tcf7l2, Smg9, Shroom3, Baz1b, Fbln1, Foxp1, Rbpms, Bicc1, Snx17, Edn1, Fgf15, Flna, B9d2, Pds5a, Wnt5a, Ift25, Pkd1, Prdm1, Jmjd6, Setd5,
Ece1, Zic3, Plxnd1, Dvl3, Nkx2-5, Nek8, Wdr11, Dhx35, Fgfr2, H13, Cplane1, Pnn, Cntrl, Amn, Pax9, Brd2, Dnm2, Slit3, Robo1, Tbx1, Zbtb14, Gja5, Ccdc39, Qrich1, Mapk7,
Nat8f5, Psen1, Ltbp1, Crkl, Tab1, Dock1, Daw1, Mosmo, Tmem67, Pdgfrb, Lama5, Ednra, Adamts6, Lefty2, Dnaaf4, Jarid2, Pcsk5, Megf8, Bmp10, Nxn, Mrtfb, Col4a2, Ptpn11, Chtop, Ssr1,
Pskh1, Morc2a, Tgfb2, Gata4, Gldc, Kif7, Wdfy3, Myh10, Sufu, Ift74, Matr3, Hhex, Ap2b1, Rpgrip1l, Ciroz, Sh3pxd2a, Mecom, Daam1, Cited2, Ptk7, Dnai1, Dnah5, Aip, Gpc3, Pigv,
Arid2, Mgrn1, Odad2, Pitx2, Tbc1d32, Ift27, Cc2d2a, Foxj1, Luzp1, Psph, Dctn5, Actn4, Mmp21, Cep290, Dvl2, Lefty1, Vangl2, Gata3, Invs, Gbx2, Cimap3, Dhrs3, Tfap2a, Nf1
